# ectoderm

Organism: Homo sapiens
Source: Harmonizome dataset GeneRIF Biological Term Annotations
Set type: biological term
Association: gene-biological term associations from literature-supported statements describing functions of genes
Measurement: association by literature curation

The outer of the three germ layers of the embryo (the other two being mesoderm and endoderm). Ectoderm gives rise to epidermis and neural tissue. (BRENDA Tissue and Enzyme Source Ontology, BTO_0000315)

Genes (9):
- CTCF (CCCTC-binding factor)
- CHI3L1 (chitinase 3 like 1)
- MTHFR (methylenetetrahydrofolate reductase)
- WNT7A (Wnt family member 7A)
- SCN5A (sodium voltage-gated channel alpha subunit 5)
- TP63 (tumor protein p63)
- CHUK (component of inhibitor of nuclear factor kappa B kinase complex)
- MTRR (5-methyltetrahydrofolate-homocysteine methyltransferase reductase)
- BMP4 (bone morphogenetic protein 4)
